# biliary atresia

Organism: Xenopus laevis
Source: Alliance of Genome Resources disease annotations
Evidence codes: IEA electronic annotation

A cholestasis characterized by blockage of the ducts that carry bile from the liver to the gallbladder.

Associated genes (22):
- ggt1.S (gamma-glutamyltransferase 1 S homeolog): marker via orthology, IEA based on GGT1 (Hsa)
- adipoq.L (adiponectin, C1Q and collagen domain containing L homeolog): marker via orthology, IEA based on ADIPOQ (Hsa)
- ggt1.L (gamma-glutamyltransferase 1 L homeolog): marker via orthology, IEA based on GGT1 (Hsa)
- il18.S (interleukin 18 gene 1 S homeolog): implicated via orthology, IEA based on IL18 (Hsa) | marker via orthology, IEA based on IL18 (Hsa)
- gli2.S (GLI family zinc finger 2 S homeolog): marker via orthology, IEA based on GLI2 (Hsa)
- tgfb1.S (transforming growth factor beta 1 S homeolog): marker via orthology, IEA based on TGFB1 (Hsa)
- spint1.L (serine peptidase inhibitor, Kunitz type 1 L homeolog): marker via orthology, IEA based on SPINT1 (Hsa)
- adipoq.S (adiponectin, C1Q and collagen domain containing S homeolog): marker via orthology, IEA based on ADIPOQ (Hsa)
- pten.S (phosphatase and tensin homolog S homeolog): marker via orthology, IEA based on PTEN (Hsa)
- pten.L (phosphatase and tensin homolog L homeolog): marker via orthology, IEA based on PTEN (Hsa)
- cxcl8a.S (C-X-C motif chemokine ligand 8a gene 1 S homeolog): marker via orthology, IEA based on CXCL8 (Hsa)
- spint2.S (serine peptidase inhibitor, Kunitz type, 2 S homeolog): marker via orthology, IEA based on SPINT2 (Hsa)
- spint2.L (serine peptidase inhibitor, Kunitz type, 2 L homeolog): marker via orthology, IEA based on SPINT2 (Hsa)
- shh.S (sonic hedgehog S homeolog): marker via orthology, IEA based on SHH (Hsa)
- tgfb1.L (transforming growth factor beta 1 L homeolog): marker via orthology, IEA based on TGFB1 (Hsa)
- gli2.L (GLI family zinc finger 2 L homeolog): marker via orthology, IEA based on GLI2 (Hsa)
- spint1.S (serine peptidase inhibitor, Kunitz type 1 S homeolog): marker via orthology, IEA based on SPINT1 (Hsa)
- il18.L (interleukin 18 gene 1 L homeolog): implicated via orthology, IEA based on IL18 (Hsa) | marker via orthology, IEA based on IL18 (Hsa)
- shh.L (sonic hedgehog L homeolog): marker via orthology, IEA based on SHH (Hsa)
- cxcl8a.L (C-X-C motif chemokine ligand 8a gene 1 L homeolog): marker via orthology, IEA based on CXCL8 (Hsa)
- dlk1.L (delta-like 1 homolog L homeolog): marker via orthology, IEA based on DLK1 (Hsa)
- dlk1.S (delta-like 1 homolog S homeolog): marker via orthology, IEA based on DLK1 (Hsa)

Identifier: DOID:13608
Synonyms: atresia of bile duct; congenital biliary atresia; extrahepatic biliary atresia; Familial Extrahepatic Biliary Atresia; idiopathic extrahepatic biliary atresia
Parent terms: is a cholestasis; is a bile duct disease; is a Digestive System Abnormalities
